# GOBP_REGULATION_OF_TRANSCRIPTION_BY_RNA_POLYMERASE_I

Organism: Homo sapiens
Source: MSigDB 2026.2.Hs, GO biological process

regulation of transcription by RNA polymerase I

Members (45):
- ACTR6 (actin related protein 6)
- ATF4 (activating transcription factor 4)
- BAZ1B (bromodomain adjacent to zinc finger domain 1B)
- BNC1 (basonuclin zinc finger protein 1)
- CARM1 (coactivator associated arginine methyltransferase 1)
- CREBBP (CREB binding lysine acetyltransferase)
- DDX11 (DEAD/H-box helicase 11)
- DDX21 (DExD-box helicase 21)
- DEK (DEK proto-oncogene)
- DHX33 (DEAH-box helicase 33)
- EIF2AK3 (eukaryotic translation initiation factor 2 alpha kinase 3)
- ERBB2 (erb-b2 receptor tyrosine kinase 2)
- ERCC6 (ERCC excision repair 6, chromatin remodeling factor)
- FLNA (filamin A)
- HEATR1 (HEAT repeat containing 1)
- IPPK (inositol-pentakisphosphate 2-kinase)
- LYAR (Ly1 antibody reactive)
- MACROH2A1 (macroH2A.1 histone)
- MACROH2A2 (macroH2A.2 histone)
- MAF1 (MAF1 negative regulator of RNA polymerase III)
- MARS1 (methionyl-tRNA synthetase 1)
- MTOR (mechanistic target of rapamycin kinase)
- MYBBP1A (MYB binding protein 1a)
- MYO1C (myosin IC)
- NOL11 (nucleolar protein 11)
- NOP53 (NOP53 ribosome biogenesis factor)
- NUCLEOLIN (nucleolin multifunctional protein)
- PHF8 (PHD finger protein 8)
- PIH1D1 (PIH1 domain containing 1)
- POLR2K (RNA polymerase II, I and III subunit K)
- POLR2L (RNA polymerase II, I and III subunit L)
- PRR7 (proline rich 7, synaptic)
- PWP1 (PWP1 homolog, endonuclein)
- RASL11A (RAS like family 11 member A)
- SF3B1 (splicing factor 3b subunit 1)
- SIRT7 (sirtuin 7)
- SMARCA4 (SWI/SNF related BAF chromatin remodeling complex subunit ATPase 4)
- SMARCA5 (SNF2 related chromatin remodeling ATPase 5)
- SMARCB1 (SWI/SNF related BAF chromatin remodeling complex subunit B1)
- UBTF (upstream binding transcription factor)
- UBTFL1 (upstream binding transcription factor like 1)
- UBTFL6 (UBTF like 6 (pseudogene))
- UTP15 (UTP15 small subunit processome component)
- WDR43 (WD repeat domain 43)
- WDR75 (WD repeat domain 75)

Exact source: GO:0006356
